microRNA set: limb morphogenesis (GO:0035108)
Species: Rattus norvegicus
Database: miEAA, GO Annotations indirect mature

microRNAs (1):
- rno-miR-29a-3p
